negative regulation of cellular response to growth factor stimulus (GO:0090288)
Homo sapiens, miEAA, GO Annotations indirect mature

microRNAs (18):
- hsa-miR-15a-5p
- hsa-miR-15b-5p
- hsa-miR-16-5p
- hsa-miR-195-5p
- hsa-miR-203a-3p
- hsa-miR-218-5p
- hsa-miR-330-3p
- hsa-miR-3908
- hsa-miR-424-5p
- hsa-miR-4274
- hsa-miR-4519
- hsa-miR-4524a-5p
- hsa-miR-4524b-5p
- hsa-miR-4724-5p
- hsa-miR-497-5p
- hsa-miR-503-5p
- hsa-miR-646
- hsa-miR-6838-5p
